Organism: Macaca mulatta
Source: Gene Ontology annotations
Aspect: biological process
Evidence codes: IEA electronic annotation

Genes annotated directly (2):
- PTDSS1: involved in, IEA
- PTDSS2: involved in, IEA

GO term: phosphatidylserine biosynthetic process
The chemical reactions and pathways resulting in the formation of phosphatidylserines, any of a class of glycerophospholipids in which the phosphatidyl group is esterified to the hydroxyl group of L-serine.
Identifier: GO:0006659
Synonyms: phosphatidylserine anabolism; phosphatidylserine biosynthesis; phosphatidylserine formation; phosphatidylserine synthesis
Parent terms: is a phosphatidylserine metabolic process; is a modified amino acid biosynthetic process; is a glycerophospholipid biosynthetic process
